Organism: Homo sapiens
Source: ChEA3 tissue library, lymphatic
Content: genes co-expressed with the factor in samples of this tissue

Co-expressed genes (300):
CYP3A43, SLC52A1, RP5-961K14.2, CYP1A2, PTGES3L, CREG2, TMEM105, ABHD1, AC110926.4, RP11-266L9.1, OPRD1, PCDHB1, OLA1P2, FNBP1P1, CATSPERG, RP11-229P13.2, AP003068.18, DAND5, RP11-820K3.3, BCL2L15, BCL2L14, SLC9A4, FBXL18, PDE11A, RP11-111M22.2,
ZNF724, SEC14L6, GYG2P1, CABP4, TCF23, C2orf81, RP11-169L17.3, LRRC74B, AP4S1, LRRC57, ZNF556, RP11-34P1.1, AGBL1, RP11-390M11.1, TMEM266, PDCD6IPP2, KBTBD12, CNDP1, AC136289.1, AC073065.3, UNGP1, TERB2, NPFFR1, VENTXP4, GLIPR1L2,
C8orf34, FRMPD1, SC22CB-1E7.1, HERC2P5, ADGRD2, HERC2P8, AL049794.1, CTD-3006G17.2, AC074019.2, RP1L1, SLC29A4, MAGEB10, NANOGNB, IZUMO2, NCMAP, KLHL33, MDS2, ACTG1P9, SLC36A3, BNIP3P28, GSTT4, NPAP1, SLC19A4P, AC009967.3, AC105339.1,
KCNA7, CFAP74, HAP1, YWHAQP5, TSPAN19, AP1S3, PXMP4, RP11-339B9.1, TVP23A, AGBL4, PCBD2, ZNF157, ZP3, LDHBP1, NDUFAF6, TMPRSS11BNL, TATDN3, KIF6, CEACAM22P, RP11-586D19.1, RP11-188C12.2, FOXL2NB, AC083899.1, MOBP, AC004980.10,
PEAK3, RP11-386M24.4, TLCD3B, RP11-77H9.1, CA6, ZBTB8B, STPG1, RNFT2, CNBD2, RP11-566K19.12, THAP6, LIN28A, LRRD1, ZNF562, HNRNPA3P15, NIM1K, ZNF557, PCDHGB8P, CFAP97D1, ZNF665, AIPL1, CASP16P, RPS20P22, HCN1, L2HGDH,
AP006285.1, AP006285.2, XKR9, CDHR4, CHAF1B, ZNF620, RP11-503N18.5, TADA2A, CTC-539A10.7, IGHVII-44-3, AC005176.2, MRPS17P1, MAGEA10, CDH18, PRSS40A, RP11-597G23.1, CYP4F8, RP11-570L14.1, PLA2G2C, SLC60A1, LRAT, ALKBH4, CDC20B, ATP5MGL, ZIK1P1,
ZNF445, RP11-209M4.1, AC111200.2, RP1-34L19.1, CTD-2521M24.4, ODAPH, RP11-382D8.5, SLC35E3, ARHGAP42P5, OR7E94P, PANO1, AGO3, GOSR1, COX18, UBE3D, MMACHC, USP9YP3, RP5-1198O20.5, DLEC1, ADCY2, AARD, PABIR3, ZNF527, MAP3K15, SLC24A4,
BLOC1S3, BOLL, FCAR, MGC2752, CTD-2542C24.2, HOOK3, ZNF483, DACH2, FOXI3, SLC5A5, FAAP24, SAG, RP11-310N16.1, SMIM31, RP11-307A17.2, KRTAP9-6, RP11-153M7.3, BORCS8, AC016712.1, WNT9B, OR7A17, TMEM17, RP11-804M7.1, RPL3L, AC008686.1,
MTCO3P21, SEC14L4, PRR19, HINFP, RPS2P45, ANKRD45, ZNF681, RP11-231P20.2, LLPH, TSLIG3C, MEIOC, RILPL1, RP11-483G21.3, CTC-543D15.1, SPATA31C1, ZNF8, RP11-809N15.3, RP5-1000K24.2, RP11-346I3.2, FTLP10, P2RX5-TAX1BP3, C4orf36, ERV3-1, LRRFIP1P1, RP4-701O16.5,
HOATZ, RP11-331G2.6, RP11-386I23.1, CTD-3148I10.9, MTHFD2P1, BEND2, PGBD4, TRIM72, PIGP, SLC28A2, ZRANB3, XPNPEP3, VSNL1, IGHVII-30-43, TERB1, CD300LD, ZC3H8, RP11-531F16.3, SAMD5, TDRD12, PDE6A, NPAP1P3, RP11-428G5.7, EFCAB5, HYAL4,
TMEM78, MTND4P30, TSPAN10, INGX, MOGAT3, METTL22, ZNF791, GGNBP1, MAS1, ZNF169, CACNG8, CRX, PNLIPP1, PMCHL1, CHRNB4, BNIP3P37, CFAP107, CCDC62, TRPM6, ZNF554, RP11-266I3.1, STAC2, CH17-60O17.11, IGHVII-44-2D, PSMD10P2,
ST18, TMEM130, SLC24A2, RNF222, NANOG, AC063976.7, RP11-364B6.2, CCDC122, MTCO1P25, SLC14A2, BEST1, RP11-294O2.1, RBM22P2, SCN2B, ZNF570, MAK, RP13-130D24.1, MYOZ3, PCDHA10, AC010886.2, CRLF2, SPATA21, RP11-486A14.1, AC068044.1, SLC2A14

Transcription factor: ZNF99 (zinc finger protein 99)
